Pallor of dorsal columns of the spinal cord
Homo sapiens, Human Phenotype Ontology gene annotations

An abnormally pale appearance of the dorsal portion of the gray substance of the spinal cord. This finding can be observed by histological examination.

Identifier: HP:0006825
Parent terms: is a Abnormal spinal cord dorsal column morphology

Genes with this phenotype in their diseases (1):
- SETX (senataxin): amyotrophic lateral sclerosis type 4 (OMIM:602433)
